# PMC4496176-oncotarget-06-8687-s002.xls-breast down-regulated-Unnamed 45

Organism: Homo sapiens
Source: Enrichr library Rummagene signatures
Set type: gene sets mined from supplementary tables of open-access papers
Resource: https://rummagene.com/

Labelled down (36):
- SMPD3 (sphingomyelin phosphodiesterase 3)
- UGT8 (UDP glycosyltransferase 8)
- ARSA (arylsulfatase A)
- ENPP7 (ectonucleotide pyrophosphatase/phosphodiesterase 7)
- SPHK2 (sphingosine kinase 2)
- SGPP1 (sphingosine-1-phosphate phosphatase 1)
- B4GALT6 (beta-1,4-galactosyltransferase 6)
- DEGS2 (delta 4-desaturase, sphingolipid 2)
- NEU3 (neuraminidase 3)
- SGMS2 (sphingomyelin synthase 2)
- GLB1 (galactosidase beta 1)
- DEGS1 (delta 4-desaturase, sphingolipid 1)
- SGPL1 (sphingosine-1-phosphate lyase 1)
- SPTLC2 (serine palmitoyltransferase long chain base subunit 2)
- NEU1 (neuraminidase 1)
- PLPP2 (phospholipid phosphatase 2)
- SGPP2 (sphingosine-1-phosphate phosphatase 2)
- KDSR (3-ketodihydrosphingosine reductase)
- SMPD1 (sphingomyelin phosphodiesterase 1)
- PLPP1 (phospholipid phosphatase 1)
- ASAH1 (N-acylsphingosine amidohydrolase 1)
- UGCG (UDP-glucose ceramide glucosyltransferase)
- GALC (galactosylceramidase)
- ACER3 (alkaline ceramidase 3)
- CERK (ceramide kinase)
- NEU2 (neuraminidase 2)
- SMPD2 (sphingomyelin phosphodiesterase 2)
- SPTLC1 (serine palmitoyltransferase long chain base subunit 1)
- GAL3ST1 (galactose-3-O-sulfotransferase 1)
- GLA (galactosidase alpha)
- ACER1 (alkaline ceramidase 1)
- SPTLC3 (serine palmitoyltransferase long chain base subunit 3)
- PLPP3 (phospholipid phosphatase 3)
- NEU4 (neuraminidase 4)
- SPHK1 (sphingosine kinase 1)
- SGMS1 (sphingomyelin synthase 1)

Study: PMC4496176
